REACTOME_DAG1_CORE_M2_GLYCOSYLATIONS
Mus musculus, MSigDB 2026.2.Mm, Reactome pathways

DAG1 core M2 glycosylations

Exact source: R-MMU-8932504

Members (5):
Dag1, Mgat5b, Pomgnt1, Pomt1, Pomt2
